Organism: Rattus norvegicus
Source: Gene Ontology annotations
Aspect: biological process
Evidence codes: IBA biological aspect of ancestor; IEA electronic annotation; ISO sequence orthology; ISS sequence or structural similarity

Genes annotated directly (1):
- Spata19 (spermatogenesis associated 19): involved in, ISS; IBA; IEA; ISO

Genes annotated directly: acts upstream of or within, ISO (7):
- Ccdc188 (coiled-coil domain containing 188)
- Ddhd1 (DDHD domain containing 1)
- Nectin2 (nectin cell adhesion molecule 2)
- Nsun7 (NOP2/Sun RNA methyltransferase family member 7)
- Septin4 (septin 4)
- Slc71a1 (solute carrier family 71 member 1)
- Vps13a (vacuolar protein sorting 13 homolog A)

GO term: sperm mitochondrion organization
A process that is carried out at the cellular level which results in the assembly, arrangement of constituent parts, or disassembly of sperm mitochondria; the process in which they take on their characteristic morphology; they are flattened, elongated, and arranged circumferentially into a tight helical coil around the tail-dense fibers of the mature sperm.
Identifier: GO:0030382
Synonyms: sperm mitochondria organisation
Parent terms: is a mitochondrion organization
